long-term synaptic depression
Gallus gallus, Gene Ontology annotations

A process that modulates synaptic plasticity such that synapses are changed resulting in the decrease in the rate, or frequency of synaptic transmission at the synapse.

Identifier: GO:0060292
Synonyms: long term synaptic depression
Parent terms: is a regulation of synaptic plasticity; is a negative regulation of synaptic transmission
Aspect: biological process
Evidence codes: IBA biological aspect of ancestor; IEA electronic annotation

Genes annotated directly (3):
- A0A8V0YC00: involved in, IEA
- SLC24A1 (solute carrier family 24 member 1): involved in, IBA
- SLC24A2 (solute carrier family 24 member 2): involved in, IBA
